# lateral spiriform nucleus

Organism: Mus musculus
Source: Enrichr library Allen Brain Atlas
Set type: genes expressed above or below the brain average in a brain structure
Resource: http://www.brain-map.org/

Up-regulated or higher (301):
Tubgcp3, Mex3d, Plin1, Prpsap2, Lin28b, Chrna3, Nova1, Slc25a42, Zbtb4, Or10q1, Hmcn1, Odad1, Ppp1r11, Slc6a14, KIAA1024L, Rwdd3, C8ORF76, Eef2kmt, Sgo2a, MGC50722, Chchd4, Dpep2, Gp1bb, Gimap1-gimap5, Ppm1n,
Tlr9, Akap7, Syk, Spdef, Ugt2a2, Dpp4, Ttc16, Krtdap, Axin2, Ttc29, Amtn, Kremen1, Il4i1, Kif9, Popdc2, Ms4a8a, Pax3, Bysl, Ttc27, Nptx2, Plekhb1, Prmt2, Ntng1, Samd11, Ffar2,
Patz1, Zfp521, Itm2b, Dync2h1, Pdia4, Zfp628, Tac2, Asl, C22ORF23, Nfkb2, Tmem89, Spen, Sack1d, C15ORF27, C9ORF9, Myo1h, Rasl11a, Pgrmc2, Krt71, Slc39a11, RSPH3, Ca9, Pla2g6, Wfikkn2, C1qb,
Psme1, Cbln2, Oprk1, Cd83, Ifitm3, Odad2, Papss2, Grin3a, Iqcg, Ankrd52, Pirt, Rhbdf1, Gap43, C15ORF26, C17ORF98, Epha8, Col16a1, Mpzl3, Spata18, Crebzf, Prdx6, Rras, Prc1, Zap70, ZNF23,
Ulk4, Sertad3, Slc1a6, Fcgr2b, Lefty2, Gdpd4, Cyth2, Insl6, Npas1, Or52b4, Nhlh2, Cbln1, Agbl5, Cbln4, Rbpms2, Vwf, Npr2, Serpinb12, Wwp2, Or6n1, Wbp1, Slitrk6, Lhfpl2, Amigo2, Slc7a11,
Hlf, Or2b11, Cda, Tm4sf20, Rln1, Mrpl41, Clptm1, Plcb2, Rcn2, Sspo, Ikzf4, Slc38a10, Ift81, Ebf1, Kcng2, Hsd17b6, Col15a1, C16ORF52, Gng3, Rwdd2a, Kcnh8, Cdhr4, Colec10, Cfap100, Tph1,
Dnai3, Tmtc4, Ebpl, Dalrd3, Paox, Efhc1, Tnc, Rcn1, Ywhag, Chst7, Zbbx, Dnajc9, Fads2, Dgkq, Rassf1, Meig1, Gpbp1, Irx2, Trpm1, Fhad1, Hpse2, Stag2, Mindy1, Grin2d, Alpi,
Pdxk, Usp29, Samd3, Tdrd1, Hgd, ZNF384, Adgrf5, Carmil3, Tnfsf13, Kctd8, Pax6, Dlgap5, Pla1a, Serp1, Col6a6, Cib2, Sdc2, Chst10, CYP2J2, Nadk, Cog5, Rfx6, FAM127C, Got1l1, Id3,
Ttll3, Lrrc3b, Cr1l, Zpld1, Ripk4, Ccl24, Foxi3, Erg, Fzd7, Pcgf5, Uchl3, Gli3, Lrrc46, REG1B, Pyy, Usp9x, Qpctl, Fxyd3, Necab3, Atp7b, Or5ar1, Epha1, Kntc1, Saxo6, Abcc4,
Fabp7, Nr2c2, Chat, Prkcq, F2r, Frmpd2, Tyw1, Susd2, Gpr151, Lin9, Pm20d2, Gnat2, Tcf7l2, Cachd1, Ptcra, Dynlrb2, Pcdh18, Rpp25, Stk32b, C14ORF166, Slc24a1, Ubqlnl, Msx1, Agxt2, KIAA0040,
Tmem176b, Ankrd23, Eif2b3, Ywhaq, Pde6c, Spp2, Iscu, TAS2R41, Tmem239, Pkib, Sqle, Npr1, Gjd3, ZNF726, Notch4, Spa17, Mrpl33, Rgma, Htr4, Enkur, Cdc7, Aldoc, Mgat4c, Dand5, Wif1,
Pcdhgc4, Ece2, Ppil6, C20ORF96, Dbx1, Mall, Dnajb13, Pfdn5, Adss1, Ate1, Tekt1, Nlrc5, Ccdc180, Osbpl9, Tmem209, Cnmd, Upk3b, Ptpdc1, Tppp3, Slc25a41, Tle2, Or2ag1, Trim10, C9ORF117, C1ORF189,
Rhbdl3

Down-regulated or lower (300):
Zfp202, Myo1c, Cth, Trdmt1, Noazfp, Pfkfb4, Mdfic, Map3k13, Kmt5c, Inhbc, C8ORF33, Unc119b, Hs3st3a1, Mapkap1, Sall1, C10ORF10, C1ORF177, C5ORF47, Trim54, Diablo, Tlr8, Dse, Rab3d, Tmcc3, Tead4,
Rrp36, Mtf1, Pcdhb3, Adam11, Otol1, Urb2, Niban1, Pan3, Aspdh, Sertad1, Gdf2, Cby3, Tmc2, Rnf115, Tsc22d2, Sh3bp1, Trappc2l, Cldn10, Tbxas1, Gnaz, Gdnf, Acads, Tbx20, C9ORF16, Zfat,
Pdcd11, Ezr, Shisal2b, Etv3, Serpine1, Cdc42ep1, Fam76b, Slc38a7, Marveld3, Txlna, Usp26, Slitrk5, Snrpb2, Alpk2, Rhcg, Abca8b, Htr3b, Kcnq4, Crabp2, Wdfy4, Fhl2, Fbxl9, Tmem218, Mettl6, Slc27a3,
Dlx1, Cdk1, Mei1, Iapp, Prrg2, Qpct, Nfu1, Gstm5, Slc28a2, Slc16a14, Gsdma, Glis1, Ptgis, Mrgprx3-ps, Abcc8, Xpa, Sycn, Sost, Etaa1, Kcnh3, Or51d1, Cep290, Vcpip1, Il16, Pfdn1,
Ap4b1, Arfip1, Ctf1, Sptlc3, Zfp580, Phtf1, Thg1l, C1ORF146, Mrpl12, Gsto1, Prph, Fam78a, Trpm5, Gtf2h2, Txn1, Igf2bp1, Zmat5, Wdr11, Map3k1, UGT2B10, Htra1, Hadha, Tnn, Septin1, Stc1,
Siah3, Nqo2, Il17rd, Dpp3, Jrk, Agfg2, Pipox, Aplf, Prkci, Tmem9b, Ankrd16, Rmnd5b, Or13g1, Supt7l, Rnase4, Mtmr2, Myom2, Krt7, Trh, Pacrgl, Osbpl6, Btg3, Ppp1r9b, Nsun5, Naa10,
Cdyl, Nlrc3, Proz, Lcmt1, Stat5b, Mcee, ZNF35, Slco4a1, Rnf185, Copb2, Ptprt, Hydin, Scn4a, Mtmr9, P4ha2, Tcaf2, Rab7b, Ahsg, Cytl1, Atg10, Rnf139, Zdhhc3, Igsf9, C1qtnf12, Brix1,
Col14a1, Erbb2, Tle6, Pcdhac1, Fat1, ZNF184, Rassf7, MS4A6A, Synrg, Col9a1, Rusc1, Sms, Zxdc, Duoxa1, Spry1, Olfml2b, Atpaf1, Epx, Tmprss11e, Procr, Parp14, Rnpepl1, S100a5, Slc25a30, Zdhhc16,
C7ORF34, Zfp82, Pafah2, Angptl2, Slc10a7, F2, Elovl3, Tas2r146-ps1, Cd302, Obscn, Rnf5, Timd4, Slc43a1, C1ORF35, Adh7, Fam162a, Adra2a, Tmem143, Robo4, Spata19, Boll, C5ORF22, Tmem150b, Scn11a, Nudt21,
Ankrd49, Dach1, Inpp5d, Dpyd, Cxcl16, Creb3l3, Psmd9, Kpna7, Naa30, Cyth4, Rasgef1c, Ptpn22, Clip4, Fam149b, Ccdc70, Zc3hc1, Gpr87, Eefsec, Nras, Fuz, Sftpa1, Lrrc26, Dvl2, Gpx6, Crem,
Cdcp2, Nr2f2, Cndp2, Fbln5, Jmjd8, ZNF613, Mrps12, Hspa14, Kash5, Il7, Shmt2, Nab2, Pdss2, Pde11a, C8a, Styxl1, Sdf2l1, Tmem140, Adat1, Faim, Lox, Foxd3, Atp6v0a4, Pom121l2, Nmrk1,
Acot8, Foxa2, Dus1l, Cyp1a2, Cntd1, Lipc, Crispld2, Znhit1, Prr16, Htr6, Zg16, Myo1f, Gtf2f2, Brd3, Rfc3, Ceacam1, Galk1, Ccdc42, Il18bp, Txnl4a, Sil1, Tmem101, Ush1c, Twf1, Nuak1
